Organism: Escherichia coli K-12
Source: Gene Ontology annotations
Aspect: molecular function
Evidence codes: IBA biological aspect of ancestor; IDA direct assay; IEA electronic annotation

Genes annotated directly (2):
- tdcB: enables, IDA PMID:378926; IDA PMID:4889010; IEA; IBA
- ilvA: enables, IDA PMID:2005118; IDA PMID:4573981; IDA PMID:4604254; IDA PMID:8407838; 2 more

GO term: threonine deaminase activity
Catalysis of the reaction: L-threonine = 2-oxobutanoate + NH4.
Identifier: GO:0004794
Synonyms: L-threonine ammonia-lyase (2-oxobutanoate-forming); L-threonine ammonia-lyase activity; L-threonine deaminase activity; L-threonine dehydratase activity; threonine dehydrase activity
Parent terms: is a ammonia-lyase activity
